Organism: Homo sapiens
Source: miEAA, NPInter precursor

microRNAs (3):
hsa-mir-24-1, hsa-mir-29c, hsa-mir-210

microRNA set: ABHD17A
